Relations of Homo sapiens ZWILCH in MSigDB transcription factor motif sets, through Pathway Commons

ZWILCH has its expression controlled by ATF1; ATF3.